# N-methylpyrrolidine

Organism: Homo sapiens
Source: Probes & Drugs

Targets (11):
- CHRNA10 (cholinergic receptor nicotinic alpha 10 subunit): biochemical pActivity 4.28
- CHRNA2 (cholinergic receptor nicotinic alpha 2 subunit): biochemical pActivity 4.28
- CHRNA3 (cholinergic receptor nicotinic alpha 3 subunit): biochemical pActivity 4.28
- CHRNA4 (cholinergic receptor nicotinic alpha 4 subunit): biochemical pActivity 4.28
- CHRNA5 (cholinergic receptor nicotinic alpha 5 subunit): biochemical pActivity 4.28
- CHRNA6 (cholinergic receptor nicotinic alpha 6 subunit): biochemical pActivity 4.28
- CHRNA7 (cholinergic receptor nicotinic alpha 7 subunit): biochemical pActivity 4.28
- CHRNA9 (cholinergic receptor nicotinic alpha 9 subunit): biochemical pActivity 4.28
- CHRNB2 (cholinergic receptor nicotinic beta 2 subunit): biochemical pActivity 4.28
- CHRNB3 (cholinergic receptor nicotinic beta 3 subunit): biochemical pActivity 4.28
- CHRNB4 (cholinergic receptor nicotinic beta 4 subunit): biochemical pActivity 4.28
